Signature: Lung_Hoang05_181genes
Species: Homo sapiens
Database: GeneSigDB
Description: Table S1. 179 distinct genes altered as specimens (P is less than or equal to 0.005); nodal metastasis-associated gene profile identifying the minimal number of discriminatory genes using a supervised classification method
Tissue: Lung
Study organism: Human
Platform: affy_U133A
Source paper: PMID 16289389, TableS11

Genes (163):
ABL2, ADAM19, ADARB1, AGTR2, AHSP, AIG1, AL353715.1, ALG13, APP, ARHGAP19, BANK1, BHLHE40, BHLHE41, BOP1, BTRC, C4BPA, C7, CBFA2T3, CBX4, CBX6, CCDC69, CCND2, CCR6, CCR7, CD19,
CENPO, CLASP2, CLEC4M, CLTB, CNDP2, CPLX2, CR2, CREBZF, CRLF3, CTB-79E8.3, CXCL2, CYFIP2, DAB2, DDOST, DHCR7, DMPK, DNASE1L3, DUT, DZIP1, EBP, EDDM3A, EEF1AKMT3, EEF1B2P3, EIF2B4, ELF3,
EML3, ENTPD6, EPB41L1, EPHA3, F5, FAM224A, FASTKD2, FNBP1, GAD2, GGA2, GIMAP6, GLIPR1, GLUL, GPR18, GPRC5A, GSE1, GYPA, HEATR6, HP, HSPA1A, HSPA1B, HSPA4, IFIT5, IGFBP7, IGHM,
IKZF1, IL16, IRAG2, IRF8, ITFG2, JUN, KIAA0586, KLF5, L1CAM, LAMA4, LAMP1, LGALS2, LHFPL6, LILRA4, LRRC8B, LYRM9, MAZ, MBNL1, MDM2, MEOX1, MGAT3, MS4A1, MSRB2, MTMR9, MYCBP2,
MYO6, NARF, NCOA1, NDRG1, NFASC, NPAS2, NUP50, OTC, P2RY13, P2RY14, PATJ, PAX5, PCP4, PDCD4, PNO1, POLR2C, PPME1, PPP1R16B, PRKCB, PRR4, PTEN, PTPRC, QSOX1, RABGAP1L, RASGRP2,
RGS19, RGS5, RIMS1, RP11-193H5.2, RP11-468E2.1, RPL27, RPN2, S100A11, S1PR1, SCNN1A, SEMA5A, SEPTIN6, SFTPA2, SFTPD, SHH, SI, SLC17A7, SLIT3, SPAG1, SPINT2, SRRM1, STAP1, SYNGR1, TBC1D8, TCL1A,
TGFB2, TNFSF13, TRAF3, TRPM6, UBC, VAV3, VCAM1, VEGFA, ZBTB1, ZBTB7A, ZFR2, ZNF609, ZNF814
